Phenotype: normal protein level during cellular response to salt stress
Species: Schizosaccharomyces pombe
Database: PomBase single-locus phenotype annotations
Description: A cell phenotype observed in the vegetative growth phase of the life cycle in which the amount of protein measured in a cell during a cellular response to salt stress is normal (i.e. indistinguishable from wild type). Total protein or a specific protein may be affected.
Identifier: FYPO:0005168
Synonyms: normal protein level during cellular response to salt stress during vegetative growth
Parent terms: is a normal protein level during vegetative growth

Genes whose perturbation gives this phenotype (7):
- cpc2 (40S ribosomal protein RACK1): cpc2delta (deletion, Western blot assay) PMID:19625445
- sin1 (MAP kinase-interacting protein Sin1): sin1delta (deletion, Western blot assay) PMID:18235227
- pps1 (CDP-diacylglycerol-serine O-phosphatidyltransferase Pps1): pps1delta (deletion, Western blot assay) PMID:38598031
- cgs1 (cAMP-dependent protein kinase regulatory subunit Cgs1): cgs1delta (deletion, Western blot assay) PMID:38598031
- bch1 (ChAPs family protein): bch1delta (deletion, Western blot assay) PMID:39540318; bch1delta (deletion, microscopy) PMID:39540318
- cfr1 (CHS5-like protein Cfr1): cfr1delta (deletion, Western blot assay) PMID:39540318; cfr1delta (deletion, microscopy) PMID:39540318
- tor1 (TORC2 serine/threonine protein kinase Tor1): tor1delta (deletion, Western blot assay) PMID:18235227
